# THIOCITRULLINE

Organism: Homo sapiens
Source: Probes & Drugs

Targets (5):
- NOS3 (nitric oxide synthase 3): inhibitor
- FFP: biochemical pActivity 4.25
- ALDH1A1 (aldehyde dehydrogenase 1 family member A1): biochemical pActivity 4.5
- NOS2 (nitric oxide synthase 2): inhibitor; biochemical pActivity 5.44
- NOS1 (nitric oxide synthase 1): inhibitor; biochemical pActivity 7.22; cellular pActivity 7.22
